# negative regulation of wound healing

Organism: Gallus gallus
Source: Gene Ontology annotations
Aspect: biological process
Evidence codes: IEA electronic annotation

Any process that decreases the rate, frequency, or extent of the series of events that restore integrity to a damaged tissue, following an injury.

Genes annotated directly: involved in, IEA (6):
- CD109 (CD109 molecule)
- MMRN1 (multimerin 1)
- CRK (CRK proto-oncogene, adaptor protein)
- AJAP1 (adherens junctions associated protein 1)
- LOC121109863 (microtubule-actin cross-linking factor 1-like)
- CASK (calcium/calmodulin dependent serine protein kinase)

Further genes annotated to more specific terms (19):
ABHD17A, C1QTNF1, CD9, CPB2, FGA, FGB, FGG, FGL1B, FIGNL2, KLKB1, KNG1, LOC428593, MYOZ1, PHLDB2, PLG, PTEN, SERPINE2, SH2B3, TFPI

Identifier: GO:0061045
Parent terms: is a negative regulation of response to external stimulus; is a regulation of wound healing; is a negative regulation of response to wounding
Regulates: negatively regulates wound healing
Child terms with annotated genes: negative regulation of blood coagulation (14); negative regulation of skeletal muscle tissue regeneration (2); negative regulation of wound healing, spreading of epidermal cells (3)
